Phenotype: decreased nickel import
Species: Schizosaccharomyces pombe
Database: PomBase single-locus phenotype annotations
Description: A cellular process phenotype observed in the vegetative growth phase of the life cycle in which the import of nickel ions into a cell occurs to a lower extent than normal.
Identifier: FYPO:0001748
Synonyms: decreased cellular nickel import; decreased nickel cation import; decreased nickel import across plasma membrane; decreased nickel import during vegetative growth; decreased nickel import into cell; decreased nickel ion import
Parent terms: is a abnormal nickel import

Genes whose perturbation gives this phenotype (1):
- nic1 (plasma membrane NiCoT heavy metal ion transmembrane transporter Nic1): nic1-1 (disruption, Not assayed or wild type, Substance quantification) PMID:10748059
